Disease: progressive familial intrahepatic cholestasis 3
Species: Caenorhabditis elegans
Database: Alliance of Genome Resources disease annotations
Description: A progressive familial intrahepatic cholestasis characterized by autosomal recessive inheritance of intrahepatic cholestasis and elevated serum GGT1 activity that has material basis in mutation in the ABCB4 gene on chromosome 7q21.12.
Identifier: DOID:0070223
Synonyms: ABCB4-related intrahepatic cholestasis; low gamma-GT familial intrahepatic cholestasis; MDR3 Deficiency; PFIC3; progressive familial intrahepatic cholestasis 3 (PFIC 3); progressive familial intrahepatic cholestasis 3 (PFIC3)
Parent terms: is a autosomal recessive disease; is a progressive familial intrahepatic cholestasis
Evidence codes: IEA electronic annotation

Associated genes (11):
- pgp-1 (Multidrug resistance protein pgp-1): implicated via orthology, IEA based on ABCB4 (Hsa)
- pgp-5 (P-GlycoProtein related): implicated via orthology, IEA based on ABCB4 (Hsa)
- pgp-3 (Multidrug resistance protein pgp-3): implicated via orthology, IEA based on ABCB4 (Hsa)
- pgp-14 (P-glycoprotein 14): implicated via orthology, IEA based on ABCB4 (Hsa)
- pgp-2 (ABC-type xenobiotic transporter): implicated via orthology, IEA based on ABCB4 (Hsa)
- pgp-9 (P-GlycoProtein related): implicated via orthology, IEA based on ABCB4 (Hsa)
- pgp-6 (P-GlycoProtein related): implicated via orthology, IEA based on ABCB4 (Hsa)
- pgp-8 (P-GlycoProtein related): implicated via orthology, IEA based on ABCB4 (Hsa)
- pgp-4 (P-GlycoProtein related): implicated via orthology, IEA based on ABCB4 (Hsa)
- pgp-7 (P-GlycoProtein related): implicated via orthology, IEA based on ABCB4 (Hsa)
- pgp-12 (P-GlycoProtein related): implicated via orthology, IEA based on ABCB4 (Hsa)
